DGIdb Drug Targets 2026
Organism: Homo sapiens
Source: Harmonizome
Sets of proteins targeted by drugs by data aggregation

HPTE: ESR2, NFE2L2, AR
SQUALAMINE LACTATE: CDH17, SLC9A3
TESTOSTERONE CYPIONATE: AR
IDASANUTLIN: MDM2, ALK, TP53
CGP42112: AGTR2
CLORGILINE: MAOA, TSHR, CYP2C19, CYP1A2, CYP2D6
TREQUINSIN: CBX1, ATAD5, EHMT2
TILNOPROFEN ARBAMEL: AR
ATUZABRUTINIB: BTK
PROPARGITE: RXRA, TP53, NFE2L2, AR
I-ABOPX: ADORA2B, ADORA3
NEROLIDOL: ALOX15
TANNIN PYROGALLOL: NFE2L2
IBI-939: TIGIT
ORBIFLOXACIN: AR
BMS-908662: BRAF
METRELEPTIN: BSCL2, LMNB2, AGPAT2, LEPR, LEP
RECOMBINANT INTERLEUKIN-13: CXCL2, TLR3, LIF, ANPEP
ASC06-IGG1: ASIC1
SAPRISARTAN: AGTR1
TAK-901: AURKB
OXYBENZONE: HTT, HPGD, ALDH1A1, CYP1A2
  A hydroxybenzophenone that is benzophenone which is substituted at the 2- and 4-positions of one of the benzene rings by hydroxy and methoxy groups respectively. (Chemical Entities of Biological Interest Ontology, CHEBI_34283)
GENERIC DRUG: APOA1
AMIDATE: CYP1A2, CYP3A4
DITIOCARB SODIUM: AR
AS101: CASP1, ADORA2B
OSATERONE ACETATE: AR
ELIMUSERTIB: ATR, ATM, IDH1
5-HYDROXYINDOLEACETIC ACID: RGS4, HPGD, VDR, EHMT2
SAR7334: TRPC7, TRPC3, TRPC6
